Transcription factor: SP1 (Sp1 transcription factor)
Species: Homo sapiens
Database: DoRothEA
Confidence scale: A (highest, curated) to E (lowest, predicted from motifs or co-expression)

Confidence A, negative mode of regulation (15):
ABCC1, AHR, APEX1, CDK6, CETP, COL1A1, CRMP1, EGFR, EPOR, ITGAV, KDR, POLB, PRKCE, SOD2, TNFSF10

Confidence A, positive mode of regulation (306):
ABCB1, INSR, PGR, HMGA2, CYP2F1, LCAT, CYP27A1, APP, TPMT, PNOC, TNFRSF8, ADAM17, PTGS2, IGFBP1, PLAUR, BLMH, MNDA, SLC25A5, PADI3, KIF2C, SMAD4, BCL2, MMP14, MUC4, MYC,
CXCL5, CD14, PTH, OXTR, CD83, CYP11A1, CDKN2C, IL2, HLA-G, RPS3A, MMP2, FURIN, SERPINE1, ADRA2B, TAL1, JUN, BAX, F3, TGFB1, PDGFB, TP53, UBC, IGF2, UGDH, SPN,
RB1, STARD3, CD28, IGFBP4, SOCS1, EZR, GAST, STAR, FES, AGT, PCNA, NFKB2, HPR, ATP2A2, TINF2, TGFA, NOL7, ACTC1, RARA, FOS, FXR2, SCNN1G, ALOX15B, NQO2, REL,
TIMP2, MMP11, BIRC5, AREG, CYP7A1, BSG, ALOX12, IL3, KRT5, PTHLH, CCL2, HSD3B1, SPRY2, NKX2-1, PLAU, TNNC1, HRAS, SLC19A1, PTN, TCN2, SOD1, COL18A1, IRS2, ADGRE5, MPO,
COL1A2, ITGAD, KIT, MYBL1, CYP17A1, LRP5, TNFRSF10B, ACAN, KRT18, HDAC4, TNFSF14, TBXA2R, CYP19A1, SPI1, TFPI2, GCLC, MYBL2, ATF2, ADRB3, EDNRB, IL2RB, MCTS1, IGF1R, H4C14, HNF4A,
KLK3, EAPP, DBH, LDLR, MMP9, MMP28, HTT, MCL1, SRC, WT1, CTSL, HSPA1A, GJA1, APOA1, CCND1, CDK1, ODC1, PPL, RELA, CERS2, SCTR, MPG, ALDOA, KRT19, IMPDH2,
PDHA1, TERT, NFKB1, TYMS, NPY, CAV1, THBD, DCK, KRT16, YY1, ITGA5, TMPO, LTF, IFNGR1, GH2, BTK, LTC4S, MIF, ITGAX, CD151, FMR1, CHRNB4, SIGIRR, ADRA1A, PRSS50,
CYP3A7, FASLG, CREM, SPP1, FAS, VEGFA, LHCGR, KLF8, FN1, CD19, HSD17B1, EPO, XIAP, COL7A1, SCT, CENPW, ALOX5, PDGFC, HBZ, ADIPOQ, CES1, CD163, PDE6A, PAX6, ABCC3,
FOSL1, CDKN2A, CD99, HSD17B2, CDH3, SKP2, TGFBR2, FGL2, PCK1, IGFBP3, EGR1, UGT1A6, CXCL1, CCK, PROC, C1QBP, F10, AR, ATM, ETS2, CYP3A4, MME, CDKN2D, HTR1A, GSTP1,
TIMP1, RORA, BRCA1, B4GALT1, UTRN, VDR, CDKN1B, HSPB1, PTGIR, SP3, VIM, OPRM1, MAT2A, CDKN2B, ADH6, MET, CD44, CYP1B1, DRG2, LDHA, CTSD, GFER, UNG, MAT2B, TNF,
RNLS, PTTG1, AGTR1, ADAM10, LEP, TGM4, IL1A, STK11, APOE, PTK6, CYP7B1, CD9, IL10, IER3, MUC2, PSEN1, PLAT, E2F1, PIM1, F7, MIP, COL2A1, CDC25C, TPI1, HCN2,
SREBF1, ATP1A3, NR3C1, F2R, VAMP2, CAT, BRD7, CCNA1, NOS3, HOXB7, IL12B, ACTA1, ITGA2, SLC9A2, MUC5AC, CSNK2A1, CCND2, ADA, CA9, UGT1A4, CDKN1A, SLC19A3, CYP3A5, TAF7, SMPD1,
CCN2, MACROD1, MAOB, IVL, ESR1, PADI1
